GO term: cell migration involved in vasculogenesis
Species: Rattus norvegicus
Database: Gene Ontology annotations
Description: The orderly movement of a cell from one site to another that will contribute to the differentiation of an endothelial cell that will form de novo blood vessels and tubes.
Identifier: GO:0035441
Parent terms: is a cell migration; part of vasculogenesis
Child terms with annotated genes: cell migration involved in coronary vasculogenesis (2)
Aspect: biological process
Evidence codes: ISO sequence orthology; ISS sequence or structural similarity

Genes annotated directly (3):
- Pdgfrb (platelet derived growth factor receptor beta): involved in, ISS; ISO
- Rtn4 (reticulon 4): involved in, ISO
- Setd2 (SET domain containing 2, histone lysine methyltransferase): acts upstream of or within, ISO

Further genes annotated to more specific terms (2):
- Mir1 (microRNA 1)
- Mir1a-1 (microRNA 1a-1)
